Organism: Rattus norvegicus
Source: Alliance of Genome Resources disease annotations
Evidence codes: IDA direct assay; IEA electronic annotation; IEP expression pattern; IMP mutant phenotype

Associated genes (28):
- Il6 (interleukin 6): marker, IEP PMID:25443778 | implicated, IMP PMID:11581077; IDA PMID:8943431
- S100b (S100 calcium binding protein B): marker via orthology, IEA based on S100B (Hsa)
- Camp (cathelicidin antimicrobial peptide): marker, IEP PMID:19879657
- Ntrk2 (neurotrophic receptor tyrosine kinase 2): marker, IEP PMID:21603940
- Cd46 (CD46 molecule): marker via orthology, IEA based on CD46 (Hsa)
- Cxcl1 (C-X-C motif chemokine ligand 1): marker, IEP PMID:21109308
- Lgals9 (galectin 9): marker, IEP PMID:17706429
- Cysltr1 (cysteinyl leukotriene receptor 1): marker, IEP PMID:31933824
- Serping1 (serpin family G member 1): implicated via orthology, IEA based on SERPING1 (Hsa)
- Cysltr2 (cysteinyl leukotriene receptor 2): marker, IEP PMID:31933824
- Parp1 (poly (ADP-ribose) polymerase 1): implicated via orthology, IEA based on PARP1 (Hsa)
- Tnf (tumor necrosis factor): marker, IEP PMID:25443778; IEP PMID:31933824
- Ache (acetylcholinesterase): marker via orthology, IEA based on ACHE (Hsa)
- Ngf (nerve growth factor): marker, IEP PMID:22683802
- Irak4 (interleukin-1 receptor-associated kinase 4): implicated via orthology, IEA based on IRAK4 (Hsa)
- Chi3l1 (chitinase 3 like 1): marker via orthology, IEA based on CHI3L1 (Hsa)
- Lgals3 (galectin 3): marker, IEP PMID:17706429
- Bdnf (brain-derived neurotrophic factor): marker, IEP PMID:22683802
- Rela (RELA proto-oncogene, NF-kB subunit): marker, IEP PMID:25443778
- Mmp9 (matrix metallopeptidase 9): implicated via orthology, IEA based on MMP9 (Hsa) | implicated, IMP PMID:24419461 | marker, IEP PMID:17371820
- Mmp2 (matrix metallopeptidase 2): implicated, IMP PMID:24419461
- Adam17 (ADAM metallopeptidase domain 17): implicated, IMP PMID:24491581
- Marco (macrophage receptor with collagenous structure): marker, IEP PMID:21299846
- Crp (C-reactive protein): marker via orthology, IEA based on CRP (Hsa)
- Bche (butyrylcholinesterase): marker via orthology, IEA based on BCHE (Hsa)
- Il4r (interleukin 4 receptor): marker via orthology, IEA based on IL4R (Hsa)
- Cd46l1 (CD46 molecule like 1): marker via orthology, IEA based on CD46 (Hsa)
- Trem1 (triggering receptor expressed on myeloid cells 1): marker via orthology, IEA based on TREM1 (Hsa)

Further genes annotated to more specific terms (7):
Fcgr2a, Fcgr2al1, Mir146a, Mmp13, Nod2, Tlr2, Tlr4

Disease: bacterial meningitis
A meningitis that has material basis in a bacterial infection.
Identifier: DOID:9470
Synonyms: bacterial meningitides
Parent terms: is a Central Nervous System Bacterial Infections; is a meningitis
Child terms with annotated genes: meningococcal meningitis (8); haemophilus meningitis (2); streptococcal meningitis (1)
